# Selitrectinib

Organism: Homo sapiens
Source: Probes & Drugs

Targets (5):
- NTRK3 (neurotrophic receptor tyrosine kinase 3): inhibitor; biochemical pActivity 8.6; cellular pActivity 8.7
- ROS1 (ROS proto-oncogene 1, receptor tyrosine kinase): biochemical pActivity 8.57
- NTRK1 (neurotrophic receptor tyrosine kinase 1): inhibitor; biochemical pActivity 9.3; cellular pActivity 8.07
- ALK (ALK receptor tyrosine kinase): biochemical pActivity 6.56
- NTRK2 (neurotrophic receptor tyrosine kinase 2): inhibitor; biochemical pActivity 8.49
